Organism: Homo sapiens
Source: Human Phenotype Ontology gene annotations

Genes with this phenotype in their diseases (1):
- GATA1 (GATA binding protein 1): congenital nonspherocytic hemolytic anemia 9 (OMIM:301083, 1/1)

Phenotype: Reduced erythrocyte adenosine triphosphate concentration
Concentration of adenosine triphosphate (ATP) in red blood cells (erythrocytes) below the lower limit of normal.
Identifier: HP:4000184
Parent terms: is a Abnormal erythrocyte adenosine triphosphate concentration
